Organism: Homo sapiens
Source: Harmonizome dataset HMDB Metabolites of Enzymes
Set type: metabolite
Association: protein-metabolite associations by manual literature curation
Measurement: association by literature curation

Genes (34):
LIPE, APOA5, APOB, CES1, MOGAT2, LIPC, APOC3, LIPA, CPT2, PNPLA4, CD36, P4HB, MGLL, CETP, PNLIP, LPL, APOE, CPT1A, CPT1B, APOA1, LIPG, MTTP, DGAT2, CEL, PNLIPRP2,
LIPF, DGAT1, PLB1, MOGAT3, SLC27A1, MOGAT1, PNLIPRP1, APOA4, PNPLA3

Gene list: TG(15:0/18:3(6Z,9Z,12Z)/18:2(9Z,12Z))
Link: http://www.hmdb.ca/metabolites/HMDB43438
